# Psychoses, Substance-Induced

Organism: Homo sapiens
Source: Harmonizome dataset HuGE Navigator Gene-Phenotype Associations
Set type: phenotype
Association: gene-phenotype associations by automated GWAS curation
Measurement: genetic association by text-mining

Genes (79):
ACE, ADORA2A, ADRA2C, AKT1, ANKK1, ARRB2, BDNF, CARTPT, CHRM3, CHRNA4, CHRNB2, CHST1, CHST2, CNR1, COMT, CSNK1E, CYP2D6, DAOA, DISC1, DNMT3B, DRD1, DRD2, DRD3, DRD4, DTNBP1,
EHMT1, EHMT2, ESR1, FAAH, FGF2, FGFR1, FKBP5, GABRA1, GABRA6, GABRG2, GAD1, GCLM, GPM6A, GRIN1, GRM2, GRM3, GSTM1, GSTP1, HTR1A, HTR2A, HTR6, LRRTM1, MAOA, MGAT1, MTHFR,
MTR, MTRR, NOS1, NPY, NQO1, NQO2, NRG1, OPRD1, OPRM1, P2RX7, PDYN, PICK1, PIP4K2A, PPP1R1B, PPP3CC, PRDM2, PRODH, RGS2, RGS4, ROBO1, SIRT1, SLC18A2, SLC22A3, SLC6A3, SLC6A4,
SLC6A9, SNCA, SOD2, TBX1
